JUNB
Homo sapiens, Harmonizome dataset JASPAR Predicted Human Transcription Factor Targets 2025

jun B proto-oncogene.  (NCBI Entrez Gene Database, 3726)

Link: https://ncbi.nlm.nih.gov/gene/10535
Set type: transcription factor
Association: target gene-transcription factor associations predicted using known transcription factor binding site motifs
Measurement: association by computational motif search

Genes (2500):
GYG2, H4C15, H3C7, H2AC11, RUNDC3B, PRR20E, AKR1C1, ZKSCAN3, PPP2R3B, MPZ, CRLF2, SLC38A1, SFTPA2, ENOSF1, OPN1MW3, OR14A2, GYPE, NDRG4, MRPL37, DDX18, CABP5, NLRP8, SMARCAL1, DIDO1, SLC22A7,
PMPCB, FAM25G, RNASE7, PCNX4, H2BC4, MYZAP, ANGEL1, NT5C1B-RDH14, IL17F, LBP, SOCS4, SMR3B, PGAP1, SLAMF9, UGT2B15, ASCL4, ZNF185, IL9R, NOL6, TMPRSS4, SELENOP, SERPINA9, OTUB2, KRTAP5-7, PXDNL,
COPS5, SPX, MMP12, OR13C2, CRIPTO3, CHURC1-FNTB, CARD16, ASDURF, NANOS3, CD163L1, DHX34, ZC2HC1B, OR4F15, CXCL10, KRTAP6-1, NLRP4, KLF18, TCEAL7, IL33, RGPD1, COX7B2, CEP95, CHGA, AMOTL1, ADAMTS13,
ACTBL2, SPATA2, SRRM5, DNPEP, PFKFB2, IQCF1, ROPN1B, KRTAP4-5, ZC3HAV1, CHCHD2, PINX1, VPS72, UBE2B, CDKL3, LRIG3, SCYGR2, OR2T6, YIPF1, PLAC8L1, SOAT2, IL36G, IL24, CD180, KRTAP4-8, FGB,
ADRA1B, FHL5, OR10A6, NUP35, PTGDR, BPY2B, BPY2, ADH7, CAV2, GARIN5A, F2RL2, GPR3, N4BP1, EMC10, TRMT9B, MUL1, EFCAB3, TSPAN6, PADI1, OR6K6, SLTM, PCDHA5, LRRC28, MGP, TFEC,
OR51T1, DEFB103B, PLAAT1, TRIM49, CFAP73, ANKRD20A1, FASLG, IL36R, OR4D1, CDC73, CLCA2, LIPH, SUV39H1, GTF2IRD1, PRPS1L1, OR6F1, LIN28B, REP15, DKK4, RBM14-RBM4, TOMM40, FPGT-TNNI3K, GLIS3, RBM3, HECA,
CDCA4, OR4C46, WSB1, TMEM247, PMEL, RUNX1, TRPC6, IRF2-DT, FDCSP, KLC3, VASP, MAGEA3, SLC35B3, GALP, TEDDM1, DUSP12, BCS1L, NLRP1, LRRC74A, PPM1B, GLT6D1, CDK2AP2, LGALS12, RBPJ, GPATCH2L,
SLC38A3, PLPP6, PLIN2, SPACA4, DDX42, GZMB, GIMAP1, GIMAP1-GIMAP5, VTA1, MAP3K20, UBE2E3, LTN1, SPACA7, KRT31, ZBED1, DHRSX, IBSP, CHD1L, FAM236C, SLC41A3, SEPHS2, SPATA31D4, SPATA31D3, TNFRSF11B, RAB11A,
SSBP1, PTRH2, FCMR, NPRL2, MOGAT1, GABARAPL1, RAD17, LMBR1L, ZNF138, XAGE1A, GPR87, AKAP17A, RPL10L, CSNK1G3, UBA5, PTH1R, LPXN, MAP4K2, RGS2, ACR, RNF212B, CDH15, OR10A4, CSF2RA, ANK2,
HLA-DQB2, CLEC1B, PSMA6, KCTD18, PPIAL4E, OR13C5, BCL2A1, OR4M2B, RNASEH2A, LETM2, CYLC1, POLR1B, APPL2, RNF182, IL31RA, CYB5R2, GCC1, SGK3, CLEC2A, SRFBP1, TMEM209, EYA1, MRGPRX2, KLKB1, NAPSA,
TRAPPC8, NOX3, CTAGE8, TEX13D, RIMBP2, TNFAIP6, ZNF473, POTEF, PAAF1, TEX50, DCAF11, IGF1, GALNT5, PP2D1, TMIGD3, ERVV-2, KRTAP9-2, SCG5, KLK10, FZR1, TRIM26, OR11H7, CREB3L4, ZNF547, FABP9,
CABS1, LZTS1, CDH19, PRPF19, LILRA6, ARSH, OR4D10, CASP14, RTN4, DEFB103A, ZNF22, CXXC1, CCDC172, CYB5B, ATP13A3, TNMD, SMIM20, REXO2, TREM1, TREML4, SP8, EPHB3, RNF141, LY6G6F, SERPINA6,
KRTAP2-3, UBAP1L, TNFSF13B, CHAMP1, NOX5, OR51E2, OR51C1, P2RX3, ZNF234, DUSP28, C1D, TRIM22, SCGB1D4, AFF1, OR1J1, SPDYE18, HTR3A, MRPS16, ANTXRL, BCO2, TTC23, UBXN10, TPRX2, FETUB, SPINK6,
TAS2R39, CNDP2, CSDE1, PNKD, SOD3, BBC3, FUBP3, FMC1-LUC7L2, EMP1, GPRC5D, RBMS2, EPAS1, IL2RB, ENAM, OR5K4, APOH, DEFB116, EDDM3B, GBP7, FGFBP2, ETDB, RGS18, OR4F17, ASCC1, LINC02268,
ZNF567, GPR15LG, DEFB131A, DIO2, NME2, RASSF6, DMD, CCM2, GPR141, CD200R1, H3C13, CCL15, UGT2B4, TRIM51G, ANKFN1, VN1R5, STRADB, VGLL4, FAM76B, RNF223, RBM42, OR6C76, ERCC6L2, SRI, OR52A5,
PCDHB13, RNF7, LILRB1, WDR12, NBEAL1, ASB15, MCM10, VEPH1, CPA6, PGBD4, SARAF, SLC25A37, KIAA0319L, UGT2B28, EMCN, SMCO2, CSNK1G2, SPAG4, OR4F6, ZBBX, WFDC3, DNTTIP1, PSMA8, GAPDHS, PIWIL3,
NRXN1, WASF2, SPTBN5, ABCC2, OR7D2, PORCN, DPEP1, ISCA1, SNAPC5, LELP1, TMSB15C, PCNP, MAGOHB, OR2I1, PDCD1LG2, ZC3H3, KRT17, NANOS2, TAF11L7, FAM209B, SDC2, P2RX7, NMBR, RBM23, HOXC10,
CCDC174, SIRT4, GLIPR1, RPS13, SUPV3L1, FMR1NB, MTFR2, ATF7IP2, ZNF512, MAGEB5, RND3, XPOT, NDUFA7, FAM170A, OR5AN1, ITIH2, IFNA6, CSF1R, YTHDC2, TLR4, SLC23A1, TM9SF4, CYLC2, ACD, OR6A2,
SPAM1, RNF138, SLC19A1, DDX59-AS1, SUPT3H, ADIPOR2, PYDC5, SPATA31H1, PVALB, SLC35B4, DCUN1D1, OR8B3, POLR2M, FKBP2, TM2D1, PRSS23, METTL22, ZNF705B, PPIP5K2, GIN1, ATP7A, PGK1, CCT4, FOSB, SERPINA2,
LRRC2, N4BP3, ZNF623, ZNF24, ZNF184, RAB2B, CBY2, ROS1, RARB, SIGLEC7, CIBAR1, BPIFA3, ARMCX5-GPRASP2, ZNF217, SNX15, NEK10, ARL14EPL, IL15, MAGEA2B, CATSPER1, SLF2, OR2AE1, GABPB2, CDC42SE1, DHDDS,
NEK1, PSMA7, OR2H1, OR11A1, CLCN3, ZXDB, KRTAP4-11, GALNTL5, KRTAP19-3, TAS2R42, COLEC10, ECH1, TPSB2, HSPA14, MSANTD7, MFAP4, AREG, SFTA2, OR10X1, NPIPA2, PRAMEF6, SCOC, NIPSNAP3A, ASPSCR1, PPIL4,
NAA15, ZNF268, KIFAP3, KRR1, CMSS1, SULT4A1, OR10H4, CASP12, WASH8P, DISP1, TOMM34, OR4D2, DPH3, DUT-AS1, ALKBH7, FEZ2, BTNL2, TBC1D3G, HFE, BIN3, BTBD19, OR2B3, BDKRB1, MRPS17, REG1A,
GSTO2, OR5T3, BRCA2, ZNF510, COPS3, FUT5, ZNF146, OR11H1, OR11H12, SULT1C4, TMEM81, RFPL1, RGL4, CDNF, PI15, MAGEB2, PDE4C, BMP10, ZNF764, SCGB1D2, MYH15, COA4, TAF11L11, BDNF, THUMPD3,
SRGAP2, LGI1, ANKRD22, NPIPA5, ANKS4B, PMCH, ZNF562, SEMA3C, CAMKK1, GOLGA1, PCDHGA11, EXOG, NEU2, OPN4, MPP7, TTK, TRPC1, NTS, ESM1, CNPY1, SCML1, RNF148, FMO5, PLAAT4, MOGAT3,
H2BC15, RPUSD2, ARTN, ETFBKMT, KRTAP29-1, GABRR2, PSMD12, SIAE, ODF1, TAC1, PRAMEF8, KCTD11, CNOT6, DYNLT3, RHOJ, DGUOK, PKIB, SERINC1, KRTAP10-11, TMEM252, POMGNT1, RPL17-C18orf32, TCL1A, SIK2, MIPOL1,
LRRC53, LGMN, PATE3, VIT, INSIG1, KRT28, KRTAP21-3, ABCG1, C1QTNF2, TAS2R13, SLC22A14, TMEM219, OR6S1, PRM3, TDRD3, OR7C2, PTGFR, SP2, DLC1, ZNF197, ZNF366, KLHL8, PIK3R6, POLG2, NQO2,
CSF1, IFI44L, MICAL2, RPS4Y2, LOC100996750, LUZP1, ARHGAP19, OR1M1, KRTAP2-2, ASTL, IL20, PLA2G4B, GYPC, TIMM10, MYLK, SIRPB1, VWA5A, SEMA4C, TAAR9, DTNA, CD84, TINAGL1, CD36, UBC, PAEP,
TMPRSS15, OR52B2, UGT1A10, ANKRD42, METTL14, IDS, ELOF1, OR5L1, OR2B8, GARIN1A, REG3A, TNFSF11, CRTAM, PTMS, NDUFB4, OR52E4, OR11H6, PROCR, HLA-B, MICALL1, PM20D2, OR2B11, SCAMP4, PVRIG, CEACAM16,
PNPLA8, LONP1, MAN2B1, WDR83, REELD1, CMC4, NEBL, OCM2, MS4A5, VXN, MROH7, HTATIP2, SFRP4, GPR149, GNG10, INTS9, PRDX5, OR5AS1, PCDHA6, ZNF345, GABRR3, SPRR3, XKR8, TMEM39B, TNS4,
PELI2, BCHE, WFDC9, CD22, ACKR4, HTR3E, OSBPL6, OR2F2, ANXA9, SERP1, MBOAT4, AGXT, GPSM3, CCDC54, HPCA, MAGEB1, UGT3A1, TMPRSS11D, SNRNP200, SYNE2, GMNC, SLC10A2, TPBG, TEX264, NAB1,
FCRLB, C1QTNF9, PNLIPRP3, KRTAP19-8, KCNA2, HSD17B13, SLC2A9, APCS, XCL1, ARL4D, CBLN2, SPANXD, GCLC, IAPP, TMPRSS7, TNFSF14, ATP9B, ZFP37, SERTM1, SPTLC3, LY6G6F-LY6G6D, KRTAP10-7, RUNX2, NOC3L, MGAM,
SLC22A10, SEPTIN14, VN1R2, NAPG, DOP1A, TTC12, DAB2, GRM1, COX7A2, OR9I1, MAGEL2, MRLN, PTTG2, NBPF19, OR6P1, GABRA2, TRIM60, KRTAP5-4, NECTIN4, RINL, METAP2, CD163, CDH10, MAPK8, OR9A4,
AGO3, REG3G, CTR9, BBX, LILRB4, ZBTB10, STRA6, SPART, ZFAND3, GPHRA, TAB2, MYO1B, UBTFL1, MRAP2, PCDHA9, GATB, MAGEA8, PARP8, OR14J1, SLCO2B1, IMPACT, RFX1, NMS, ODAM, ISG15,
HLA-DOB, DDHD2, DNM3, KPNA2, GYPB, CLIC5, CRYBA1, FMO3, OR13D1, HLA-DQA1, OR4D9, KRTAP20-1, ZNF367, ZNF479, LRRTM3, CCL5, LGSN, DXO, RPS27L, TMA7B, DNASE1L3, P4HA3, DDX60L, ZNF713, AHCYL1,
EPGN, ANXA1, POT1, ARG2, MRPL55, RIPK2, ADGRG3, PARP2, SSU72, ARL17B, SLC9A1, CCL4L2, EMC7, CHEK2, IWS1, RSL24D1, ADNP2, CCL8, COLGALT1, AGR3, TIPRL, SLC39A13-AS1, MMAB, ICA1, CWF19L1,
RBM18, THBS2, TAS2R38, MAGEA9, STMN4, SLC41A2, MPZL3, ZNF506, ACOX3, PCED1B, TSLP, KRTAP6-3, SSU72L2, SSU72L1, SSU72L4, PKNOX2, SNX5, STEAP1B, OSGEP, GPCPD1, RIPK1, NF1, IP6K3, UXT, PDIA3,
SULT1A1, SULT1A2, SLC61A1, GTF2H1, HPS5, LRRC8C-DT, CENPW, OR10H3, BSN, CFAP44, MAGEB6B, PLAU, MYNN, MED30, NAALAD2, CDADC1, GOLGB1, MIURF, SLC46A1, BBOX1, DLL1, GPR42, IZUMO1, ATAD3B, PIGA,
PURB, ELOVL5, MOV10L1, BPY2C, CAPZA3, PLCZ1, PCDHB15, CDC5L, DHX40, SPAG5, ISX, UGT2B10, ZAR1L, MFAP3L, GIPC3, OR6K3, CIPC, ACTR1B, RTL1, METTL13, PTBP1, DESI2, CAMSAP2, IGFL1, PLG,
IFIT1B, PIDD1, NDUFA6, DMBT1, TSSK1B, AJAP1, SEC24C, ZNF660, NAT8, MAGEA12, CSAG1, HSFX2, TOX4, XAB2, PET100, STAM, MASP2, SIAH1, FAXC, MAS1L, DCDC2B, TMEM150B, CRADD, NR4A3, DYNC2I1,
CBLL1, OR2A4, PRC1, TRMT10A, MTTP, OR56A5, RABEPK, CCN4, CCPG1, PIERCE2, SLC17A6, SH3GL2, TELO2, SMIM31, PPT1, SND1, CCRL2, NOLC1, PDE7B, CCNB1IP1, HBP1, ARSI, SULT2A1, ATP2A2, GALR3,
PPP1CB, CDK15, INTS7, DTL, NME1-NME2, TMEM92, IRGQ, SMCHD1, LYSMD3, UTS2, AKAP12, TSPYL6, NUP107, OR4N4, OR4N4C, CENPS-CORT, RABIF, RIOK2, ATF6, TXN2, GDNF, ZNF175, SNRPE, CST9L, OR8B2,
SMIM5, ANKRD44, STK38L, EREG, CCAR1, SMIM12, H2AC25, PPP2CA, VPS33A, NPPC, SCLT1, NDUFS5, DGCR6L, MRPL54, SLC16A4, HNRNPA3, CPNE8, SPACDR, UBAP1, SLC25A36, ECM1, LCE7A, SCIMP, C4BPA, EID2B,
LGALS14, LMTK2, CNN1, UBAP2L, DNASE2B, PPIAL4D, PPIAL4G, PPIAL4H, OR2D2, LOC102724652, IPO5, PNLIPRP2, ACTL7A, THAP3, NTRK1, TARM1, ANKRD61, VSIG2, PRKCB, TMEM39A, POGLUT1, TBC1D26, CCNI, RIOK1, FOXK2,
FAM110B, MOCOS, OXNAD1, TCTN3, ZNF630, ITIH6, ATAD3A, APEX1, FGF13, CBR3, DNAH1, ADCYAP1, SLC38A8, GPR6, GPAT2, ENTHD1, TRIM49D2, CHMP1B, RUNDC3A, CUBN, LRPPRC, BNIP3L, RHOBTB1, CXXC5, MRPS23,
STK25, TH, NOL12, MBNL2, EIF3G, LARP7, WASHC3, PRDM2, OR13A1, AGXT2, TMPRSS2, DEPDC1, SLC10A6, SPINK7, ATP6V1C2, BET1, ARSG, FGF7, TRH, PWP1, MAFG, STARD3NL, FSHB, CPSF4L, GFM1,
AKAP4, COMMD1, SCN3B, COA6, OR4D11, OR2A14, ZNF548, HADH, NDUFA2, SMIM35, OR56B1, CPB2, CEACAM1, WNT16, TBX10, ZDBF2, MICAL3, VAMP7, LDHA, TMEM144, ZNF780A, ODF2, DAW1, CROCC, VPS45,
NUCKS1, GJE1, DENND2C, CLEC18C, OR10K1, ATG9B, NUBP2, ZC3H18, REG4, ZBED3, RERE, TSPY10, VCL, PCDHGB4, BAZ2A, LSP1, ZNF678, WBP11, ZNF226, PCDHB1, CLEC18A, GTF2H2C, BPTF, RPL6, COPS8,
OR5T2, FLACC1, TDRD5, NPPA, DRAXIN, IL22, GOLGA8Q, MAGEA11, BAZ2B, PTPN11, SBSN, CTRB1, TMEM33, STAP1, IFITM10, PNRC2, LENG8, RNF112, SERPINA7, SBDS, EXOSC3, SEC24D, SLCO1B3, SLC15A5, ZNF721,
FREY1, SBF2, FLG, ZNF276, AGFG2, FSBP, SPAG11B, DTD1, DARS2, TTLL7, ENTPD4, SLU7, TPT1, RCAN1, HERC6, HAPLN1, HSFX3, ABHD8, RAB40AL, RBSN, TCEANC, KRTAP9-6, GOLGA6L7, CREB5, AGAP6,
OARD1, CASP1, PANX3, PSMD11, RLF, CEP41, SNPH, ITPKC, NSUN7, ITGA2B, IST1, PRAMEF11, IL3, IFT88, TAF11L3, SHQ1, OR51B6, CAPZA2, H1-7, SPDL1, FITM2, MGMT, GCNT2, ZFP91, DOK2,
AKAP14, IL22RA2, NUF2, EXOC5, CARD14, TCF7L2, SLC16A12, IL26, ORMDL3, RESP18, SLCO1B1, SLC36A2, MARCHF2, SLC47A1, SPATA31D1, TMPRSS11F, ZNF862, AFG3L2, KCNJ1, KLHL5, CNOT3, NOL10, YTHDF3, SPDYE8, FAM228B,
SF3B6, TMEM106C, OR7G3, SEMG2, CCDC198, CDRT15L2, CYP4A22, LMOD2, AADACL3, BNIPL, MNDA, TRIM15, CHRNB4, PACRG, LRRN4CL, BAG5, PRMT1, PAFAH1B1, SLC43A3, SAXO5, FBXW8, RBM25, DNAI7, TAS2R4, GLYAT,
BICDL1, SNRPG, MYH10, PCDHA4, DHX36, ACRV1, GRIPAP1, NPRL3, PTHLH, CECR2, CHMP5, TRAF1, TUBAL3, TOM1L1, TDRD15, INPP1, RP1L1, NXF1, ST18, CDCA3, INPP5D, LRRC43, FXYD5, PTPN20, ADGRG4,
SPATA32, TTF2, TMSB4X, TMEM260, H2BC12, PIK3CG, IDNK, HSFY1, ABCC1, CLK4, SPATA7, STX11, BZW2, NR5A2, BMP15, EIF4EBP2, GNRH1, RPS6KB1, GPD2, PIP4K2C, PPM1A, FKBP15, SUSD1, HDHD2, DRC11L,
RTTN, HBZ, DDIAS, PLVAP, CCL7, CLSTN1, TAGLN2, DCSTAMP, LHFPL2, CWC27, TAS2R46, OR2B6, GJD4, KRT20, SLC5A2, IL38, SCCPDH, GARIN3, ZNF213, MPIG6B, SV2B, PINLYP, RNPEPL1, OR10A5, OR2C3,
ORC3, TMEM38A, ZNF383, ZNF585B, KRT32, KRTAP4-9, OR5W2, IL13RA2, SH2D2A, SCYGR3, CEP85L, GARIN1B, ADAM28, KRTAP5-10, OR51G2, TFDP3, GCFC2, ATP10B, UBQLN3, DSG3, APOBEC1, UBR2, ATG101, ITPR3, TGFBR1,
MED28, CMC2, CDC16, TOR3A, DCAF4L2, AGFG1, KDM1B, TPMT, KRTAP11-1, TRIP12, MMP7, BDKRB2, LYST, DEFB4A, ZNF581, ZNF580, ARMC12, IARS1, PPIL1, MAGEB6, FOLR2, AP4S1, GTPBP1, THSD4, CACNA1D,
RGS7BP, CHMP4B, HLA-G, TINAG, EDC3, TSR2, CATSPERT, ROGDI, GTF2E2, GDAP1L1, DNAJB7, RTBDN, TMPRSS11A, SLC10A3, SCGB1D1, ZNHIT1, WIPF2, NME5, CADPS, CLDN2, KRTAP19-4, RPRD1A, CHST4, OR1S1, APOA5,
H3-5, SDR42E1, OR5B2, MAPK8IP1, HSD17B7, SIGLEC9, CLIP4, TMEM207, OTUD6A, ABHD16A, SLC2A3, TFG, KRTAP21-2, CYP2C19, MYT1L, TRIM75, VWA3A, TAS2R41, S100P, OR6Q1, OR4K14, CCL3, CFAP65, OR10G7, UGT2B11,
OR51I2, DCAF8L2, THAP5, ERI1, EZHIP, KRTAP12-2, PI3, PRAMEF26, KRT72, NEDD8-MDP1, UBE2NL, DOC2A, ZNF212, SPACA5, RFTN2, ZFP42, UBE4A, OR7G1, ZNF429, H2BN1, SLC71A2, LGALS9C, TSG101, OSTC, KRTAP10-12,
ICE1, RNF11, CFHR4, MSR1, PCDHGC5, PMS1, ORMDL1, ZNF596, NR1H3, PRB4, IL21, OR5B17, TUBB3, ING3, ADAM18, PLOD1, ETDC, ZNF257, ATAD1, ERCC1, SMCO3, PFN2, KGD4, MS4A10, PCDHB6,
TMPRSS13, TMPRSS11B, AZIN1, B3GALT2, WDR7, CDS2, GREB1, RNASE12, DUSP11, GP6, TRPM8, MRC1, OR4C16, ULBP3, HGD, OR8J1, ARK2N, SNU13, ASAH1, OR51Q1, GBP2, KCNF1, RPL3L, RAB33B, PPP1R42,
SLFN14, HAL, MTMR11, AQP9, P2RY8, SAA2, SERPINB11, CD68, ZNF189, EIF4B, IGFLR1, CHST11, RB1, MYOCOS, CLCN5, SPMIP11, RRN3, ZNF211, IQCJ-SCHIP1, ARF4, ASB17, FGF10, ARHGEF10, PRAMEF4, MPP3,
SLC25A23, GRAMD2B, ANO3, GRAMD4, STRIP1, GSTCD, LAMB3, NUMB, IFIT3, OASL, RERGL, SPATC1, VRK3, CD300LB, SPAG11A, SMARCAD1, TRIM5, OR56A3, BRIX1, OR13C8, OR2G2, MFF, LILRA1, IQCF2, ATG13,
MPV17, CIROP, ZNF358, ABCA12, RAD51B, BCR, CCDC70, CRHBP, ZWINT, LGALSL, NLRP11, CDH17, NBDY, PTS, GPC6, EIF5AL1, USP25, LIPJ, MAPRE1, CAMK4, MTHFD1L, SPRR1A, KRTAP22-2, INTS8, HMHB1,
PON3, HINT1, PLCD4, TRMU, TRIB1, PCCB, TNFSF8, GTSF1L, ZNF749, KRTAP9-7, DMTF1, FGFBP1, ZNF606-AS1, GPN2, DYNC1H1, LCE3B, OR1N1, LY96, METTL18, PGK2, MECR, VCY1B, TAL2, RPL39L, RNF128,
VPS13A, SPATA31G1, OR5P2, GRIA4, COPS2, PRAMEF10, ODAPH, CABIN1, PTPMT1, ERMP1, KLRC3, CEMIP2, OR10R2, GAGE12B, CLDN12, PPP2CB, ATP10A, SLC1A4, STATH, CNTLN, TRIM6-TRIM34, PLD3, IL1A, GRID2, IDO2,
ATP23, MAFF, MSMO1, OOSP4A, SFI1, AKR1C2, NPM1, HS3ST2, RPL22L1, HTN3, BUB1B-PAK6, CRYGS, RNASE1, GSDMC, STS, ATP2C1, SCARA5, CD109, SLC39A8, OR11H4, CD207, NXPE2, OR5H6, SKAP2, SMR3A,
SMAD4, IPO11, IFNA7, NIF3L1, PPIL3, NTNG2, TBC1D3I, STOML1, PML, BLOC1S2, CLCA4, MPP4, TAS2R9, TNP1, CTSH, CHIA, SYNPO2L, KIF5A, EFCAB13, SPPL2C, ZNF845, CHURC1, OR8B4, CRACR2A, USP1,
SNRPA, CIITA, MPEG1, SLC26A7, USP17L22, USP17L20, CLDN18, MCAT, OTOL1, PRDM9, HSBP1, PBOV1, RGS21, SAXO6, CCDC159, SLC25A21, ZNG1F, ENTREP1, DCTN6, PIM2, VKORC1L1, MS4A7, MS4A14, OR1A1, KRTAP9-1,
MYADML2, PDE8B, PCDHGA4, RAB36, ZNF485, MSANTD3, CDYL, SCAF1, FPR1, SULT1E1, OR13C9, OR1K1, PCDHB5, TRABD2A, LRTM1, TCF3, CTAGE9, CTAGE6, SCART1, OSBPL2, SLC22A13, BEND2, LYZL4, CLDN25, FAM184A,
AP3S1, GNE, EPX, KIR2DS4, CHCT1, PMS2, CCR6, NR1I3, GREM1, UGT2A1, LGALS3, PTP4A1, KRT39, AARD, CYP2S1, DENND6A, GSPT2, SSX1, KCNA10, LAMP5, DNAH8, ACMSD, PGAP3, OR6C3, PLA2G2A,
ELMO2, B4GALT3, KLC1, DUSP13B, ZNF627, CCDC183, TTPA, CA1, KRTAP9-9, HNRNPA1L3, GUCY1A1, GNG8, L3MBTL3, TNF, FLRT3, HEATR6, HBE1, OR51B5, HBG2, SYT14, PABPN1, ADAT3, GIMD1, ABCA13, MRPL45,
XG, CEP44, GFM2, MRGPRX1, CD300E, FBXO28, MEPE, SPRR2D, SLC46A3, LSG1, VCF1, FRMPD2, SLC10A5, ASB16, ZFHX4, NTM, ANKRD55, SLC25A42, GIMAP6, ZSCAN9, COL10A1, KRT40, CER1, GPR22, GZMH,
OR4K5, MITD1, MRPL30, DEFB129, SCGB2A1, OR8D4, DUT, PIN4, CEP295, GYS2, SLC16A7, VWA2, HSFX1, FNDC3B, PRR32, ETS2, PBX1, KIF20B, APOBEC2, TECRL, PATJ, GSTA5, FXYD2, BAAT, DDI2,
PLEKHM3, MRPL50, SMIM10L1, CHORDC1, SLC8A1, TRIM69, SNORC, FUT2, ESYT2, OR1G1, BMERB1, PDIK1L, CAPN2, PSMB5, FCRL6, FKBP4, MIPEP, NCAN, OR52D1, GLS2, GSTM4, PGC, CKS1B, SHC1, FLCN,
KLHL22, AMPD3, EBLN2, ABCB4, AADACL2, OSTN, SLC27A4, SAP30, ANGPT1, SLC6A18, SEC22A, RNF185, RPAP3, HAUS4, OTOA, LORICRIN, LUM, TAS1R2, NOXRED1, OR6N1, DEUP1, BRIP1, DEFB131B, ASMT, ZNF486,
OR5D16, ZNF529, PCMTD2, DUSP8, HPX, SLC17A1, ZNF17, SIGLEC11, TXNDC9, SAMD7, ANKRD42-DT, APOBEC3C, CAPN7, TACC2, TEAD1, BBS2, FMO1, AARSD1, NIPA1, YJU2B, OR12D1, CCL4, ALAS2, FAM110A, RNF44,
ING4, OR4N5, CASP4, C4BPB, TCHH, CRNN, CHRNB1, SERPINB13, TAS2R10, KCNJ2, TAAR1, PAPPA, KRTAP5-2, TRAK2, MYRFL, ZNF83, SRP72, BPIFA1, MUC22, BEST4, MMEL1, OR5A1, TRIM40, CD80, NUDT19,
IFRD1, CYP3A7-CYP3A51P, CHIC1, HLA-E, CENPI, VEGFD, TRAPPC3L, PMP2, DCDC2C, EIF1AX, ZNF705A, GPR34, DAPK2, TMC3, ZAN, TTR, TMEM244, GPNMB, HPSE2, IFNK, F13B, DEFB104B, STIM1, MARCHF7, DHRS2,
ALDH8A1, ZIM3, SAMSN1, FCAR, TRPV3, GBP5, VASN, SEMA6D, SLAMF8, PSORS1C1, PRH1, TAS2R14, ZIK1, ZBTB21, VCX, P2RY13, LRP5, TRIM77, ST6GAL1, UBE2H, MAPK13, MDH1B, FASTKD2, R3HDML, OTUD7A,
TCP11L2, TFCP2, ADH1B, PSKH2, FBXO25, SPATA24, OR4Q3, IL17B, LYZL1, BRAF, ZC3H4, FAM187B, CDK7, DDX51, NOC4L, ADH6, GYG1, PPP1R2C, PABPC1L2A, RALGAPA1, AASDH, SLC9A7, NEDD1, PDE7A, GTF3C1,
RHOQ, AVEN, SMIM29, ATP6V0A1, TTYH1, OR2M5, CFAP144, DUSP16, RRP1B, UGGT2, ABCE1, JOSD1, ZGRF1, ACAD9, CCT8L2, ZFYVE27, GPBP1, RNF166, CTU2, EGLN2, PCSK6, TGIF2LY, TGIF2LX, VPS37B, GREM2,
FAHD2B, ZPR1, PSKH1, HAUS5, H2AB2, IZUMO2, SLITRK6, FAM174A, RCVRN, MTHFSD, BIRC2, TMEM51, CPNE6, SLC12A5, CSAG2, UQCC2, NRBF2, CLSTN2, FSTL5, SLC25A45, NDUFA11, ABI2, MCM7, TPRA1, KLHDC7A,
MVK, ANAPC10, HCFC1, SLMAP, CLEC2D, DNASE1L2, TMEM217, TMEM217B, SLC5A9, SYNGAP1, PEF1, RPLP0, SORBS1, HNRNPH2, ILRUN, CLTB, TMEM128, OR4E1, TCIM, OGT, RAB30, NAP1L5, MAP3K10, ICE2, CST9,
RAB3A, BUD13, GRIA3, UBE2S, CIC, ISY1-RAB43, GLOD4, MRM3, CDC25C, SIDT1, HOXC13, NAV2, ACSM1, ZNF593, SUV39H2, PCSK9, ADGRV1, RCN3, MKRN2OS, ACP2, ZNRD2, ITFG2, FANCD2, TRIM23, TOMT,
RAB11FIP3, CDRT4, UQCRFS1, RNPS1, OR51A2, WDR82, USP29, AMDHD2, PPP1R15A, CRYBB3, MYD88, ZNF511-PRAP1, OR5D3, SELENOK, TRA2B, RALA, PAX6, HOMER1, APBB3, SLC35A4, ZNF154, DDX28, ITCH, GATC, TRIAP1,
DDX19A, ADAM30, TRMO, CPAMD8, FCN1, OCIAD1, PI16, NUP42, ZNF439, LRRC31, GSTA4, SKOR2, USP9X, COG8, DUSP3, CDIP1, ZNG1A, OCEL1, PRPF4, CDC26, MAEA, FILIP1, ECM2, ZNF830, ACSM2B,
SERPINB12, ACTL7B, JDP2, GABARAP, SORCS2, PDE4A, NCOR1, PPIAP39, FSCN1, TEX29, ENDOG, UMPS, NUP93, DLEC1, MARCHF1, ENKUR, DEFB119, GGTLC1, CEP57, FAM124B, HIF1AN, CLIC4, MROH5, SDHAF4, SCFD2,
HIPK4, PPAN-P2RY11, OR1L4, CAPN11, ZNF25, TAF11L6, TSPYL5, OR9Q1, AIG1, OTUD6B, RNF224, JPH2, REDIC1, TLCD3A, USP47, PFN3, BYSL, MED20, PDHX, BMPR1A, APOC2, HSD3B7, TBC1D14, SPINT2, PHF24,
HPD, KRTAP4-3, FARSA, AGMAT, VPREB1, TTC13, ARV1, DOP1B, RPL8, LGR5, SETMAR, HSD17B3, SLC35G4, WDR70, OR3A1, AGAP4, GZMM, GGPS1, SCYGR10, WASHC2A, WASHC2C, H2BC13, CES5A, ETF1, MS4A4E,
RAB3GAP1, TBX20, OR5D14, E4F1, ATN1, FMO4, IGFBP2, MC2R, LAMA4, DZIP1L, CSP2, ZNF735, CALR3, TNFRSF19, ABRA, CYP19A1, THNSL1, DMKN, MRPL40, MORN3, KRTAP5-11, VPS37A, ATXN1L, BTBD1, ABCB5,
SLC9B1, RIOX1, LRRTM2, DCTN4, MZF1, IL27, PRXL2A, UBALD2, REG1B, OXSR1, ZFAND2A, TKFC, CENPE, DPP6, CDKL1, H2AC6, AQP12A, NTMT1, PRPF38B, RPP14, HTD2, H2BK1, MYH7, PARP11, ZNF334,
RHAG, TMIGD2, BEX4, VAPB, DMRTC1B, KRT33B, NMD3, BAX, FARS2, LYRM4, SETD7, OR2Y1, MYBPC3, CCP110, SERF1A, SERF1B, XKR6, WDHD1, CTHRC1, EPS8L3, EMC4, BLTP1, DNAH14, FGF8, GGACT,
WDR37, IL10RA, RFFL, ZNF354A, WBP2NL, CALD1, CYTH4, DPEP2NB, MADCAM1, HNRNPCL4, RNF139, HDX, LRRN3, SLC49A4, KIR3DL3, MYCBPAP, KRT15, CCL13, TCP11X2, GFRA1, CSF2RB, RANBP6, RNF151, CFI, USP6,
DDI1, AMZ1, COQ8A, RFESD, PRKDC, MCM4, MAP1B, TSC1, MAGEA1, RSPH1, KRTAP21-1, ABCG2, TRIM44, AASDHPPT, CYB561D2, BOD1L2, ZFHX3, CHPT1, GJC3, PCDHA7, RPA3, PLET1, DNM1L, PNLIPRP1, UBAP2,
CCDC187, PPA2, HSD17B10, PTOV1, SLC19A2, NPIPA8, SLC10A4, FCER1A, SLC25A52, GPR83, PARD6A, PDE4DIP, TAS2R50, LHX4, CYP2A6, CCKAR, NXF2B, SLC22A24, NKD2, OR9H1, ALG10B, OR6C75, LCN15, PCYT1A, ARRDC4,
ESS2, ELF5, DGKB, IGBP1, CNMD, AUNIP, ZNF460, KIF18A, METTL15, GPR85, GTF2B, SMLR1, ZNF337, TLR7, FBXO3, MYO15B, DEPDC5, PILRA, UBE2T, CCDC200, METTL1, RAB1A, GUCA1C, SLC17A2, SCTR,
CA12, OR8G3, GSTA1, THRAP3, PIRT, ANKRD37, PTDSS2, NME1, AMIGO2, FRMD4A, IKZF3, DDX60, GZMK, LNC-LBCS, SLC30A3, FAM131A, PALD1, NUDT13, MYH4, PNN, PRR5L, OR13H1, ANGPTL2, PDCD2L, HIPK1,
CDC42EP1, PDE4D, CYP4B1, OR13J1, REEP1, MXRA8, IL7R, PEA15, TMX4, UHRF1, ARRDC5, CD37, TACR1, INO80B, IDH3B, CA3, MRPS11, MRPL46, BSND, RBM43, NMRK2, CADPS2, GLIPR1L2, GPR158, HBD
